mannokinase activity
Danio rerio, Gene Ontology annotations

Catalysis of the reaction: ATP + D-mannose = ADP + D-mannose 6-phosphate.

Identifier: GO:0019158
Parent terms: is a hexokinase activity
Aspect: molecular function
Evidence codes: IBA biological aspect of ancestor

Genes annotated directly (1):
- gck (glucokinase (hexokinase 4)): enables, IBA
